Organism: Homo sapiens
Source: Gene Ontology annotations
Aspect: biological process
Evidence codes: IC inferred by curator; IEA electronic annotation; IGI genetic interaction; TAS traceable author statement

Genes annotated directly (5):
- NMNAT1: involved in, IC PMID:16118205; IEA
- ME1 (malic enzyme 1): involved in, TAS PMID:8187880
- NMNAT3: involved in, IC PMID:16118205; IEA
- NMNAT2: involved in, IC PMID:16118205; IEA
- PNP (purine nucleoside phosphorylase): involved in, IGI with UniProtKB:P53915 PMID:19001417

Genes annotated directly: involved in, IEA (7):
- PRPS1L1 (phosphoribosyl pyrophosphate synthetase 1 like 1)
- PRPSAP2 (phosphoribosyl pyrophosphate synthetase associated protein 2)
- TK2 (thymidine kinase 2)
- NME2 (NME/NM23 nucleoside diphosphate kinase 2)
- PRPS1 (phosphoribosyl pyrophosphate synthetase 1)
- PRPSAP1 (phosphoribosyl pyrophosphate synthetase associated protein 1)
- PRPS2 (phosphoribosyl pyrophosphate synthetase 2)

Further genes annotated to more specific terms (190):
NAPRT, NMRK2, NDUFA6, NADSYN1, ALDOA, ATP5MGL, CDA, Q6ZN92, PPAT, NDUFS3, ADCYAP1R1, ADCY1, NDUFV2, DGUOK, APRT, MIMS2, FLAD1, ATP5F1EP2, PAPSS2, ADCY6, CARTPT, MT-ND3, RRM2, NDUFA12, KARS1,
SDHA, GUCY2C, GUCY1A1, CMPK2, ADCY7, PFAS, NDUFA9, NDUFS4, COX11, NDUFB2, ADCY5, AMPD1, ATP5MG, NME3, ADSS2, UCK2, DUT, TK1, NDUFB3, TYMS, MT-ND4L, GUK1, NDUFA1, ATP5F1E, NPPA,
VPS9D1, MT-ND1, RRM2B, GMPS, NDUFS8, NDUFB5, NDUFC2, GUCY1B2, LDHC, NPR2, PAPSS1, GUCY2F, ASPDH, AK9, AK4P3, NDUFB4, ATP5PD, ADSS1, NME6, AMPD3, NDUFS7, ATP5MC3, NDUFB10, ATP6V0C, CAD,
ATP5MJ, UPP1, GUCY2D, ADA, ADK, NDUFC1, ADCY2, NDUFS6, NPPB, QPRT, ATIC, NMRK1, IMPDH1, AK3, ATP5F1C, NDUFV3, NDUFAB1, NME5, NDUFS1, AK5, UCKL1, ATP5ME, AMPD2, NDUFA10, MT-ATP6,
NDUFB1, SLC4A7, AFMID, NDUFB6, ATP5F1B, DHODH, NAMPT, MT-ND6, MT-ATP8, NDUFA5, UMPS, SDHD, ADCY3, AK1, NTSR1, AK2, ADSL, DTYMK, GARS1, HAAO, NDUFB7, AK4, GART, ATP5PO, NPPC,
UPP2, SLC22A13, ADCY8, CTPS1, NDUFA8, SLC25A13, CTPS2, NDUFA2, MT-ND4, NDUFB9, ATP5MC1, IDO2, MTHFD1, NPR1, NDUFA7, NDUFB8, NADK, PRKAG2, NDUFA11, RFK, UCK1, PAICS, EDNRB, GUCY1B1, UPRT,
MT-ND2, NUDT2, ADCY9, SDHC, DCK, HPRT1, NME1, KMO, IDH2, DCTD, STOML2, ADCY10, MT-ND5, SDHB, IMPDH2, ADCY4, IDO1, ATP5MF, NDUFB11, CDADC1, ATP5F1A, TGFB1, ATP5PB, NME7, NDUFA13,
NME4, ATP5MC2, NDUFV1, GUCY1A2, SHMT1, ATP5F1D, NDUFA3, NDUFS2, ATP5PF, KYNU, ATP5MK, NDUFS5, RRM1, CMPK1, NME9

GO term: nucleotide biosynthetic process
The chemical reactions and pathways resulting in the formation of nucleotides, any nucleoside that is esterified with (ortho)phosphate or an oligophosphate at any hydroxyl group on the glycose moiety; may be mono-, di- or triphosphate; this definition includes cyclic-nucleotides (nucleoside cyclic phosphates).
Identifier: GO:0009165
Synonyms: nucleotide anabolism; nucleotide biosynthesis; nucleotide formation; nucleotide synthesis
Parent terms: is a nucleotide metabolic process; is a nucleoside phosphate biosynthetic process
Child terms with annotated genes: purine nucleotide biosynthetic process (171); pyrimidine nucleotide biosynthetic process (37); cyclic nucleotide biosynthetic process (26); ribonucleotide biosynthetic process (157); 2'-deoxyribonucleotide biosynthetic process (19); diadenosine polyphosphate biosynthetic process (2); pyridine nucleotide biosynthetic process (20); nucleotide salvage (28); flavin adenine dinucleotide biosynthetic process (1)
